cotranslational protein targeting to membrane
Xenopus tropicalis, Gene Ontology annotations

The targeting of proteins to a membrane that occurs during translation. The transport of most secretory proteins, particularly those with more than 100 amino acids, into the endoplasmic reticulum lumen occurs in this manner, as does the import of some proteins into mitochondria.

Identifier: GO:0006613
Synonyms: cotranslational membrane targeting; cotranslational protein membrane targeting; cotranslational protein-membrane targeting
Parent terms: is a protein targeting to membrane
Child terms with annotated genes: SRP-dependent cotranslational protein targeting to membrane (13)
Aspect: biological process
Evidence codes: IBA biological aspect of ancestor

Genes annotated directly (1):
- arl6ip1 (ARL6 interacting reticulophagy regulator 1): involved in, IBA

Further genes annotated to more specific terms (13):
- sec61a1 (Sec61 translocon alpha 1 subunit)
- srp54 (signal recognition particle 54kDa)
- srp9 (signal recognition particle 9kDa)
- tram2 (translocation associated membrane protein 2)
- sec61b (SEC61 translocon beta subunit)
- tram1 (translocation associated membrane protein 1)
- srp68 (signal recognition particle 68kDa)
- sec63 (SEC63 homolog, protein translocation regulator)
- srpra (SRP receptor subunit alpha)
- srp19 (signal recognition particle 19kDa)
- ssr3 (signal sequence receptor, gamma (translocon-associated protein gamma))
- srp72 (signal recognition particle 72kDa)
- srp14 (signal recognition particle 14kDa)
